# WIZ (WIZ zinc finger)

Organism: Homo sapiens
Source: ChEA3 tissue library, adipose
Content: genes co-expressed with the factor in samples of this tissue

Co-expressed genes (300):
GNA11, ZNF865, ZDHHC8, PIGQ, ARHGDIA, PIP5K1C, TOLLIP, SF3A2, SCAMP4, SCAF1, CHERP, STRN4, MED25, BTBD2, ZC3H3, IDUA, ZNF579, RAB11B, GPAA1, CACTIN, SLC38A10, MLLT1, UBALD1, AKT1S1, LRFN4,
TMEM259, ZNF768, CPTP, CLCN7, ARSA, SLC75A1, CSNK1G2, CEP170B, SSBP4, MIB2, UBXN6, SCRIB, ZNF628, RFNG, CDC42EP1, MYPOP, NELFA, C1orf159, ZNF598, SIX5, TSC22D4, TELO2, RABL6, TCF3, MAP3K10,
RBM42, INTS1, DMWD, ABHD17A, DVL1, UPF1, MBD3, TRMT61A, TMEM184B, RNF208, CTBP1, FAM234A, ABCA2, RAI1, IRF2BP1, TMUB1, NDOR1, MTA1, ATG4B, DDA1, FBRS, LMF2, SYDE1, RAVER1, RELA,
RTL8C, GAS2L1, UBE2J2, DMPK, GAK, PIAS4, MGRN1, LZTS2, SDF4, SIRT6, FURIN, CLUH, RHOT2, COMT, ZBTB7A, MOSPD3, DGCR2, INPPL1, POLRMT, KHSRP, CRTC1, FAAP100, GRINA, SETD1A, BSG,
GPR137, BCAR1, EHD1, ERF, ATP13A2, NR1H2, CLPTM1, ZNF358, PPDPF, RP4-583P15.15, WFS1, AXIN1, RANBP3, ATG9A, FLYWCH1, SMPD4, PTBP1, PFKL, YIPF2, ABCD1, CUEDC1, LRP3, PHRF1, ZNF512B, BAHCC1,
RARA, PIDD1, TMEM175, ZC3H7B, MAP1S, GIPC1, PPP6R1, PLXNA3, REXO1, PIEZO1, SGTA, FAAP20, HDAC10, CORO1B, AJM1, GLI4, ARHGAP39, PRR12, HSPB1, NSMF, ATP13A1, KIAA2013, LIME1, TRABD, UCKL1,
FZR1, MEN1, RNH1, ASPSCR1, E4F1, DNM2, LMF1, SLC52A2, GTPBP6, AP3D1, PPP1R37, NAGLU, CCDC106, LZTR1, LRCH4, BAG6, TMEM250, AP5Z1, RAB11FIP3, PTDSS2, RALY, ZNF213, CYB5R3, ARHGEF18, INF2,
AC005077.14, SLC67A1, ZGPAT, ADAT3, RBCK1, CHMP1A, EVI5L, MADCAM1, DYRK1B, MAP2K7, ABHD16B, HMG20B, KLHL17, RPS6KA4, IKBKG, ADAMTS13, INPP5E, RABEP2, U2AF2, EMD, GET4, MED16, SAMD1, EHD2, TNK2,
NACC2, FOXP4, CIC, ACTN4, LRP10, CAVIN3, TICAM1, CTDP1, DPP7, ZFTRAF1, MTG2, ENTREP3, AP2A1, ZNF787, APBA3, TMEM115, NELFB, MEGF8, CENPB, KDM4B, PACS2, CRAT, WRAP73, MXD4, CAPN15,
STK11, DOHH, TNFRSF1A, EME2, OGDH, FASTK, TSPAN4, EPN1, PAK4, FLII, RAB40C, DVL3, RFX1, PANK4, ULK1, RP11-5A19.5, PLXNB2, PPP5C, ZNF703, SCYL1, A4GALT, MED15, INTS11, ZC3H18, TAF6,
AGAP3, LTBP3, CAPN10, FBXW5, MRPL38, PRR22, SAMD10, AKAP8L, MTSS2, MED26, BCL9L, PPP2R3B, ZFPL1, CDK2AP2, MAP2K2, RNPEPL1, TAB1, SGSH, H1-10, TMEM129, KIFC2, SNAPC4, ALDH16A1, SLC25A6, GNB2,
SLC39A13, OSBPL5, PPP1R16A, GPC1, PAXX, MCRIP1, PTPN23, LRP5, ARFRP1, SH3GL1, NPDC1, BICRA, IGSF8, MICALL2, JOSD2, MINK1, TYK2, PLXND1, TSR3, SAMD4B, DAPK3, FBXL15, RNF126, BRF1, FBXL8
